# VanR iModulon

Organism: Pseudomonas putida KT2440
Source: iModulonDB, dataset precise321
Method: independent component analysis of an RNA expression compendium
Expression variance explained: 0.24%

Member genes:
- vanA (PP_3736): vanillate O-demethylase oxygenase subunit [Inorganic ion transport and metabolism]
- vanB (PP_3737): vanillate O-demethylase oxidoreductase [Energy production and conversion]
- galP-IV (PP_3739): porin-like protein [Function unknown]
- PP_3740: Major facilitator family transporter [Amino acid transport and metabolism]

Regulator: VanR
Function: Aromatic acid catabolism
Category: Carbon
Overlap with the known regulon: precision 75%, recall 100%
